skeletal muscle cell
Homo sapiens, Harmonizome dataset TISSUES Curated Tissue Protein Expression Evidence Scores

Set type: tissue
Association: protein-tissue associations by integrating evidence from manual literature curation
Measurement: association by literature curation

Genes (159):
AARS1, ACOT12, ACTR1A, AJAP1, ALKBH1, ALPL, ANXA2, APOBEC1, ARHGAP1, ARHGAP24, ARSJ, ATAD3B, ATP5F1C, ATP6V1G2, B4GALT2, BBS9, BCL2L2, CALM1, CALM2, CALM3, CCDC80, CCL7, CCL8, CCT7, CCT8,
CD47, CDC123, CDCA2, CDH11, CNMD, CNOT1, COL19A1, CXCL6, CYB5D2, DDX24, DEPDC1, DKK1, DNAJC2, ELOVL5, ETAA1, ETFA, FAM13A, FOXD4, FOXF1, FOXO1, FOXO3, FSD1, GALNT16, GDF15, GJC2,
GOSR2, GPR162, GPSM1, HAUS3, HDLBP, HELQ, HESX1, HNRNPC, HOXB5, HSPG2, IGFBP4, IGFBP5, IGFBP6, ITM2C, KTN1, LAMC2, LARP6, LIN7C, MCL1, MCM3, MCTS1, MDM2, MKLN1, MMP9, NEDD8,
NEUROD1, NFATC4, NGEF, NGRN, NPTX1, NR1H2, NR3C1, NRAS, NTRK1, P3H2, PAMR1, PDCD6IP, PDZD11, PISD, PKM, POM121, POM121C, PPP2R3C, PRMT2, PRPS2, PRRT3, PSMD2, PTK2, PXDN, QSOX1,
RADX, RAP1B, RAPH1, RB1CC1, RBM14, RBM4, RBMX, RBMXL1, RILPL1, RNF41, RPP30, SCARB1, SCYL2, SERPINB3, SERPINB4, SERPINB6, SFRP4, SH3BGR, SH3D19, SLC25A25, SLC44A1, SP7, SPDL1, SS18, SSX1,
SSX2, SSX2B, SSX3, STC1, STC2, STRBP, SYTL3, TCEA3, TGIF1, TGM3, TGS1, TMEM119, TMEM91, TPM3, TPR, TRIM5, TSPAN31, TTN, TXN2, UBR7, UCK2, USP6, VEGFB, VIM, XPO5,
XYLT2, YIPF2, ZBED8, ZFYVE28, ZNF12, ZNF211, ZNF429, ZNF628, ZNF695
